Set: TGFBR3 PTM regulation
Species: Homo sapiens
Database: Harmonizome dataset Reactome Pathways 2024
Link: https://reactome.org/PathwayBrowser/#/R-HSA-9839383
Set type: pathway
Association: protein-pathway associations from curated pathways
Measurement: association by literature curation

Genes (11):
- APH1A (aph-1A gamma-secretase subunit)
- APH1B (aph-1B gamma-secretase subunit)
- MMP14 (matrix metallopeptidase 14)
- MMP16 (matrix metallopeptidase 16)
- NCSTN (nicastrin)
- PSEN1 (presenilin 1)
- PSEN2 (presenilin 2)
- PSENEN (presenilin enhancer, gamma-secretase subunit)
- TGFBR3 (transforming growth factor beta receptor 3)
- TIMP1 (TIMP metallopeptidase inhibitor 1)
- TIMP2 (TIMP metallopeptidase inhibitor 2)
